IDD7 (AT1G55110) (part 1 of 2)
Arabidopsis thaliana, AGRIS AtRegNet

DAP-seq targets, PMID 27203113 (4198):
4CL5, 4CL8, 5-FCL, A/N-InvF, AAE15, AAP1, AAP4, AAP6, AATP1, ABCA5, ABCA6, ABCB15, ABCB17, ABCB22, ABCB9, ABCC14, ABCC4, ABCC8, ABCG21, ABCG34, ABCG43, ABCI16, ABI3, ABI5, ABIL3,
ABIL4, ABO3, ABR1, ABS2, ACA10, ACA2, ACA8, ACA9, ACHT3, ACI1, ACLA-3, ACLB-2, ACP1, ACR1, ACR10, ACR12, ACR3, ACR9, ACS10, ACS2, ACS5, ACS8, ACT3, ACT7, ACX1,
ACX4, ADA2A, ADC2, ADF10, ADF5, ADPG1, ADR1, AFB2, AFB5, AFO, AGC1.5, AGD2, AGF1, AGG3, AGK2, AGL19, AGL44, AGL46, AGL65, AGL72, AGL75, AGL8, AGL81, AGL82, AGO1,
AGO5, AGP10, AGP20, AGP25, AGP26, AGP31, AGP7, AGT2, AHG1, AHL19, AHL20, AIF1, AIL6, AIL7, AIM1, AIR1, AIR3, AK-HSDH II, AKN2, AL3, ALA1, ALATS, ALDH11A3, ALDH2B4, ALDH2B7,
ALL1, ALMT9, ALN, ALPHA-SNAP2, ALPHA-VPE, AMS, AMSH1, AMY2, ANL2, ANNAT2, ANT, AO1, AO4, AOC3, AOP1, AOP2, AOP3, AOX1C, APC2, APC6, APM1, APP1, APRR2, APRR6, APT2,
APT4, APT5, AR401, ARA12, ARAC5, ARAD1, ARC5, AREB3, ARF1, ARF10, ARF11, ARF2, ARF9, ARFA1D, ARGAH1, ARGAH2, ARI16, ARI4, ARI9, ARP2, ARP6, ARPN, AS1, AS2, ASD1,
ASG1, ASG5, ASHH1, ASL15, ASP1, ASP2, ASPGB1, AT-HF, AT-HSFB2B, AT1G01150, AT1G01240, AT1G01320, AT1G01830, AT1G01920, AT1G02070, AT1G02270, AT1G02370, AT1G02470, AT1G02630, AT1G02650, AT1G02750, AT1G02770, AT1G02810, AT1G02890, AT1G03100,
AT1G03250, AT1G03440, AT1G03520, AT1G03687, AT1G03710, AT1G03720, AT1G03910, AT1G04090, AT1G04140, AT1G04150, AT1G04171, AT1G04210, AT1G04330, AT1G04360, AT1G04480, AT1G04490, AT1G04660, AT1G04680, AT1G04684, AT1G04780, AT1G04810, AT1G05170, AT1G05250, AT1G05370, AT1G05410,
AT1G05577, AT1G05720, AT1G05840, AT1G05870, AT1G05920, AT1G06210, AT1G06470, AT1G06640, AT1G06840, AT1G07030, AT1G07070, AT1G07135, AT1G07330, AT1G07440, AT1G07485, AT1G07550, AT1G07650, AT1G07840, AT1G07870, AT1G08220, AT1G08280, AT1G08315, AT1G08440, AT1G08985, AT1G09150,
AT1G09250, AT1G09260, AT1G09290, AT1G09390, AT1G09440, AT1G09812, AT1G09880, AT1G10090, AT1G10140, AT1G10220, AT1G10310, AT1G10538, AT1G10657, AT1G10660, AT1G10750, AT1G10810, AT1G10850, AT1G10890, AT1G11030, AT1G11125, AT1G11160, AT1G11380, AT1G11670, AT1G11690, AT1G11700,
AT1G11710, AT1G12030, AT1G12320, AT1G12330, AT1G12340, AT1G12423, AT1G12440, AT1G12460, AT1G12630, AT1G12660, AT1G12810, AT1G12845, AT1G12870, AT1G12890, AT1G12990, AT1G13160, AT1G13410, AT1G13490, AT1G13605, AT1G13608, AT1G13610, AT1G13630, AT1G13680, AT1G13930, AT1G13970,
AT1G14250, AT1G14330, AT1G14340, AT1G14450, AT1G14455, AT1G14580, AT1G14710, AT1G14910, AT1G15130, AT1G15430, AT1G15480, AT1G15490, AT1G15560, AT1G15590, AT1G15670, AT1G15940, AT1G16080, AT1G16100, AT1G16170, AT1G16310, AT1G16480, AT1G16630, AT1G16870, AT1G16950, AT1G17010,
AT1G17030, AT1G17145, AT1G17147, AT1G17285, AT1G17340, AT1G17680, AT1G17744, AT1G17830, AT1G17850, AT1G18335, AT1G18360, AT1G18410, AT1G18440, AT1G18550, AT1G18700, AT1G18720, AT1G18740, AT1G18770, AT1G18810, AT1G19010, AT1G19020, AT1G19110, AT1G19160, AT1G19230, AT1G19330,
AT1G19420, AT1G19460, AT1G19485, AT1G19550, AT1G19830, AT1G19840, AT1G20030, AT1G20040, AT1G20240, AT1G20310, AT1G20380, AT1G20470, AT1G20670, AT1G20760, AT1G20795, AT1G20890, AT1G21070, AT1G21080, AT1G21150, AT1G21220, AT1G21440, AT1G21580, AT1G21590, AT1G21740, AT1G21800,
AT1G21864, AT1G21950, AT1G22100, AT1G22160, AT1G22180, AT1G22230, AT1G22490, AT1G22520, AT1G22570, AT1G22600, AT1G22670, AT1G22720, AT1G22750, AT1G22830, AT1G22882, AT1G22890, AT1G23000, AT1G23040, AT1G23100, AT1G23205, AT1G23280, AT1G23390, AT1G23580, AT1G23935, AT1G23950,
AT1G24130, AT1G24212, AT1G24265, AT1G24440, AT1G24510, AT1G24530, AT1G24560, AT1G24600, AT1G25300, AT1G25370, AT1G25530, AT1G25570, AT1G25988, AT1G26240, AT1G26590, AT1G26620, AT1G26680, AT1G26790, AT1G26921, AT1G26930, AT1G26940, AT1G26970, AT1G27000, AT1G27170, AT1G27190,
AT1G27752, AT1G27900, AT1G27930, AT1G28080, AT1G28100, AT1G28120, AT1G28150, AT1G28180, AT1G28240, AT1G28323, AT1G28390, AT1G28400, AT1G28590, AT1G28760, AT1G28810, AT1G28930, AT1G29000, AT1G29025, AT1G29040, AT1G29060, AT1G29080, AT1G29090, AT1G29120, AT1G29195, AT1G29270,
AT1G29530, AT1G29951, AT1G29952, AT1G29980, AT1G30080, AT1G30130, AT1G30190, AT1G30200, AT1G30282, AT1G30290, AT1G30350, AT1G30455, AT1G30475, AT1G30660, AT1G30680, AT1G30757, AT1G30760, AT1G30945, AT1G31130, AT1G31163, AT1G31250, AT1G31310, AT1G31319, AT1G31370, AT1G31690,
AT1G31720, AT1G31875, AT1G31950, AT1G31990, AT1G32140, AT1G32250, AT1G32360, AT1G32375, AT1G32810, AT1G33110, AT1G33200, AT1G33330, AT1G33420, AT1G33590, AT1G33785, AT1G33813, AT1G33870, AT1G33930, AT1G34047, AT1G34110, AT1G34250, AT1G34360, AT1G34440, AT1G34470, AT1G34510,
AT1G34530, AT1G34570, AT1G34580, AT1G34660, AT1G34740, AT1G35300, AT1G35350, AT1G35365, AT1G35700, AT1G35735, AT1G35780, AT1G35920, AT1G35980, AT1G36225, AT1G36441, AT1G36570, AT1G36580, AT1G36670, AT1G36675, AT1G36700, AT1G36925, AT1G36980, AT1G37020, AT1G37038, AT1G37080,
AT1G37100, AT1G38185, AT1G41770, AT1G42440, AT1G42450, AT1G42570, AT1G42980, AT1G43330, AT1G43610, AT1G43665, AT1G43775, AT1G43830, AT1G43920, AT1G44050, AT1G44478, AT1G44760, AT1G44820, AT1G44920, AT1G44970, AT1G45163, AT1G45242, AT1G45256, AT1G47370, AT1G47405, AT1G47480,
AT1G47540, AT1G47655, AT1G47765, AT1G47780, AT1G48190, AT1G48280, AT1G48530, AT1G48540, AT1G48590, AT1G48598, AT1G48640, AT1G48698, AT1G48730, AT1G48950, AT1G48970, AT1G49150, AT1G49245, AT1G49360, AT1G49405, AT1G49550, AT1G49938, AT1G49940, AT1G50060, AT1G50130, AT1G50530,
AT1G50930, AT1G50950, AT1G51040, AT1G51120, AT1G51160, AT1G51300, AT1G51620, AT1G51670, AT1G51850, AT1G51870, AT1G51990, AT1G52191, AT1G52420, AT1G52615, AT1G52630, AT1G52696, AT1G52730, AT1G52910, AT1G52990, AT1G53163, AT1G53200, AT1G53340, AT1G53380, AT1G53450, AT1G53560,
AT1G53690, AT1G53705, AT1G53860, AT1G54010, AT1G54120, AT1G54217, AT1G54385, AT1G54420, AT1G54520, AT1G54720, AT1G54730, AT1G54980, AT1G55100, AT1G55200, AT1G55205, AT1G55260, AT1G55550, AT1G55680, AT1G55700, AT1G55760, AT1G56030, AT1G56220, AT1G56230, AT1G56242, AT1G56270,
AT1G56310, AT1G56400, AT1G56630, AT1G56640, AT1G56700, AT1G56720, AT1G57590, AT1G57630, AT1G58007, AT1G58055, AT1G58110, AT1G58242, AT1G58280, AT1G58320, AT1G58400, AT1G59880, AT1G60240, AT1G60380, AT1G60580, AT1G60630, AT1G60670, AT1G60680, AT1G60900, AT1G60990, AT1G61260,
AT1G61420, AT1G61660, AT1G61770, AT1G61795, AT1G61830, AT1G61860, AT1G61890, AT1G61930, AT1G62045, AT1G62085, AT1G62130, AT1G62370, AT1G62420, AT1G62550, AT1G62650, AT1G62680, AT1G62730, AT1G62790, AT1G63010, AT1G63070, AT1G63205, AT1G63210, AT1G63240, AT1G63295, AT1G63300,
AT1G63410, AT1G63430, AT1G63560, AT1G63640, AT1G63730, AT1G63770, AT1G63830, AT1G63840, AT1G64150, AT1G64190, AT1G64255, AT1G64380, AT1G64405, AT1G64450, AT1G64560, AT1G64628, AT1G64850, AT1G65120, AT1G65170, AT1G65490, AT1G65830, AT1G65920, AT1G66235, AT1G66300, AT1G66475,
AT1G66830, AT1G66870, AT1G66940, AT1G67050, AT1G67060, AT1G67120, AT1G67160, AT1G67310, AT1G67340, AT1G67350, AT1G67400, AT1G67520, AT1G67530, AT1G67690, AT1G67720, AT1G67785, AT1G67790, AT1G67850, AT1G67856, AT1G68080, AT1G68110, AT1G68185, AT1G68250, AT1G68330, AT1G68360,
AT1G68470, AT1G68568, AT1G69160, AT1G69590, AT1G69680, AT1G69790, AT1G69981, AT1G69990, AT1G70000, AT1G70020, AT1G70040, AT1G70518, AT1G70570, AT1G70750, AT1G70900, AT1G70949, AT1G70970, AT1G71000, AT1G71015, AT1G71070, AT1G71080, AT1G71110, AT1G71690, AT1G71840, AT1G71866,
AT1G71970, AT1G72070, AT1G72090, AT1G72100, AT1G72125, AT1G72140, AT1G72210, AT1G72290, AT1G72340, AT1G72430, AT1G72500, AT1G72700, AT1G73066, AT1G73200, AT1G73210, AT1G73440, AT1G73480, AT1G73602, AT1G73620, AT1G73920, AT1G73950, AT1G74330, AT1G74490, AT1G74640, AT1G74830,
AT1G74840, AT1G74929, AT1G75090, AT1G75370, AT1G75388, AT1G75400, AT1G75460, AT1G75510, AT1G75530, AT1G75570, AT1G75590, AT1G75730, AT1G75760, AT1G75880, AT1G76270, AT1G76360, AT1G76380, AT1G76480, AT1G76520, AT1G76580, AT1G76600, AT1G76630, AT1G76911, AT1G76940, AT1G76980,
AT1G77040, AT1G77145, AT1G77200, AT1G77220, AT1G77330, AT1G77400, AT1G77520, AT1G77580, AT1G77600, AT1G77660, AT1G77682, AT1G77730, AT1G77750, AT1G77790, AT1G77800, AT1G77830, AT1G77855, AT1G77885, AT1G77890, AT1G77992, AT1G78070, AT1G78110, AT1G78180, AT1G78190, AT1G78210,
AT1G78250, AT1G78260, AT1G78310, AT1G78400, AT1G78730, AT1G78820, AT1G78860, AT1G78910, AT1G78915, AT1G79060, AT1G79240, AT1G79470, AT1G79480, AT1G79520, AT1G79540, AT1G79570, AT1G79600, AT1G79640, AT1G80060, AT1G80130, AT1G80180, AT1G80360, AT1G80540, AT1G80570, AT1G80630,
AT1G80640, AT1G80750, AT1G80831, AT1G80850, AT1G80870, AT1G80930, AT2G01023, AT2G01210, AT2G01330, AT2G01372, AT2G01410, AT2G01510, AT2G01540, AT2G01640, AT2G01680, AT2G01690, AT2G01810, AT2G01840, AT2G01920, AT2G02023, AT2G02060, AT2G02061, AT2G02103, AT2G02430, AT2G02440,
AT2G02550, AT2G02620, AT2G02650, AT2G02835, AT2G02880, AT2G03140, AT2G03410, AT2G03630, AT2G03640, AT2G03650, AT2G03667, AT2G03810, AT2G03913, AT2G03955, AT2G04047, AT2G04230, AT2G04250, AT2G04300, AT2G04490, AT2G04650, AT2G04690, AT2G04795, AT2G04800, AT2G04990, AT2G05025,
AT2G05270, AT2G05500, AT2G05760, AT2G05770, AT2G05910, AT2G06020, AT2G06280, AT2G06420, AT2G06760, AT2G06830, AT2G07310, AT2G07520, AT2G07687, AT2G07720, AT2G08986, AT2G09795, AT2G10100, AT2G10650, AT2G10670, AT2G10980, AT2G11140, AT2G11320, AT2G11462, AT2G11530, AT2G11690,
AT2G11870, AT2G12100, AT2G12470, AT2G12760, AT2G13090, AT2G13116, AT2G13118, AT2G13274, AT2G13363, AT2G13450, AT2G13469, AT2G13542, AT2G13550, AT2G13830, AT2G13975, AT2G14220, AT2G14520, AT2G14605, AT2G14730, AT2G14990, AT2G15045, AT2G15440, AT2G15770, AT2G15840, AT2G16250,
AT2G16405, AT2G16505, AT2G16592, AT2G16710, AT2G16860, AT2G16940, AT2G16990, AT2G17240, AT2G17300, AT2G17442, AT2G17460, AT2G17490, AT2G17525, AT2G17556, AT2G17590, AT2G17610, AT2G17680, AT2G17710, AT2G17740, AT2G17760, AT2G17850, AT2G17920, AT2G17930, AT2G17940, AT2G18010,
AT2G18042, AT2G18090, AT2G18150, AT2G18220, AT2G18240, AT2G18323, AT2G18600, AT2G18670, AT2G18810, AT2G18860, AT2G18876, AT2G18969, AT2G19010, AT2G19050, AT2G19130, AT2G19146, AT2G19160, AT2G19230, AT2G19385, AT2G19780, AT2G19803, AT2G19910, AT2G19940, AT2G20050, AT2G20100,
AT2G20150, AT2G20350, AT2G20410, AT2G20993, AT2G21080, AT2G21160, AT2G21180, AT2G21230, AT2G21380, AT2G21520, AT2G21550, AT2G21780, AT2G21830, AT2G21850, AT2G21905, AT2G22050, AT2G22180, AT2G22335, AT2G22620, AT2G22660, AT2G22760, AT2G22802, AT2G22820, AT2G22905, AT2G23067,
AT2G23093, AT2G23370, AT2G23650, AT2G23680, AT2G23690, AT2G23700, AT2G23710, AT2G23720, AT2G23790, AT2G23834, AT2G23860, AT2G23945, AT2G23950, AT2G24080, AT2G24140, AT2G24205, AT2G24240, AT2G24280, AT2G24350, AT2G24360, AT2G24395, AT2G24420, AT2G24440, AT2G24615, AT2G24625,
AT2G24760, AT2G24880, AT2G24950, AT2G25130, AT2G25190, AT2G25200, AT2G25360, AT2G25380, AT2G25480, AT2G25565, AT2G25697, AT2G25720, AT2G25730, AT2G25760, AT2G25800, AT2G25890, AT2G25910, AT2G26110, AT2G26130, AT2G26160, AT2G26240, AT2G26270, AT2G26440, AT2G26680, AT2G26780,
AT2G27130, AT2G27228, AT2G27229, AT2G27240, AT2G27260, AT2G27310, AT2G27315, AT2G27630, AT2G27650, AT2G27680, AT2G27770, AT2G27830, AT2G27900, AT2G28010, AT2G28085, AT2G28120, AT2G28130, AT2G28315, AT2G28320, AT2G28390, AT2G28540, AT2G28690, AT2G28725, AT2G28755, AT2G28790,
AT2G28870, AT2G29360, AT2G29590, AT2G29679, AT2G29800, AT2G29995, AT2G30020, AT2G30220, AT2G30230, AT2G30270, AT2G30300, AT2G30560, AT2G30600, AT2G30615, AT2G30650, AT2G30690, AT2G30740, AT2G30830, AT2G31080, AT2G31090, AT2G31100, AT2G31210, AT2G31370, AT2G31550, AT2G31625,
AT2G31690, AT2G31740, AT2G31920, AT2G31940, AT2G31981, AT2G32360, AT2G32415, AT2G32430, AT2G32490, AT2G32520, AT2G32550, AT2G32630, AT2G32970, AT2G33200, AT2G33205, AT2G33220, AT2G33280, AT2G33320, AT2G33360, AT2G33550, AT2G33640, AT2G33720, AT2G33850, AT2G34080, AT2G34150,
AT2G34224, AT2G34270, AT2G34315, AT2G34340, AT2G34480, AT2G34610, AT2G34655, AT2G34700, AT2G34800, AT2G34950, AT2G35070, AT2G35155, AT2G35170, AT2G35260, AT2G35360, AT2G35585, AT2G35605, AT2G35637, AT2G35760, AT2G35795, AT2G36040, AT2G36170, AT2G36370, AT2G36560, AT2G36700,
AT2G36720, AT2G36930, AT2G36950, AT2G37035, AT2G37050, AT2G37130, AT2G37440, AT2G37520, AT2G37670, AT2G37890, AT2G37950, AT2G37960, AT2G37980, AT2G38180, AT2G38380, AT2G38544, AT2G38570, AT2G38630, AT2G38740, AT2G38870, AT2G38920, AT2G39240, AT2G39360, AT2G39725, AT2G39950,
AT2G39980, AT2G40120, AT2G40205, AT2G40233, AT2G40240, AT2G40420, AT2G40460, AT2G40530, AT2G40770, AT2G41020, AT2G41040, AT2G41050, AT2G41090, AT2G41170, AT2G41312, AT2G41380, AT2G41451, AT2G41470, AT2G41475, AT2G41590, AT2G41710, AT2G41760, AT2G41780, AT2G41790, AT2G41800,
AT2G41870, AT2G41890, AT2G41920, AT2G41950, AT2G41980, AT2G41990, AT2G42110, AT2G42320, AT2G42365, AT2G42425, AT2G42450, AT2G42490, AT2G42650, AT2G42720, AT2G42760, AT2G42955, AT2G43610, AT2G43670, AT2G43720, AT2G43760, AT2G44010, AT2G44060, AT2G44210, AT2G44340, AT2G44430,
AT2G44600, AT2G44670, AT2G44798, AT2G44830, AT2G45090, AT2G45100, AT2G45120, AT2G45180, AT2G45403, AT2G45412, AT2G45670, AT2G45910, AT2G45940, AT2G45990, AT2G46420, AT2G46520, AT2G46535, AT2G46550, AT2G46662, AT2G46930, AT2G47200, AT2G47250, AT2G47560, AT2G47670, AT3G01085,
AT3G01329, AT3G01516, AT3G01720, AT3G01790, AT3G01810, AT3G01820, AT3G01930, AT3G02080, AT3G02100, AT3G02330, AT3G02760, AT3G02910, AT3G03070, AT3G03130, AT3G03230, AT3G03400, AT3G03440, AT3G03460, AT3G03510, AT3G03550, AT3G03570, AT3G03670, AT3G03880, AT3G03930, AT3G04140,
AT3G04250, AT3G04320, AT3G04500, AT3G04860, AT3G04920, AT3G04980, AT3G05110, AT3G05165, AT3G05260, AT3G05270, AT3G05425, AT3G05460, AT3G05545, AT3G05640, AT3G05755, AT3G05910, AT3G05980, AT3G05990, AT3G06000, AT3G06130, AT3G06310, AT3G06320, AT3G06390, AT3G06455, AT3G06530,
AT3G06570, AT3G06590, AT3G06665, AT3G06870, AT3G06890, AT3G07000, AT3G07090, AT3G07250, AT3G07340, AT3G07350, AT3G07500, AT3G07820, AT3G08630, AT3G08636, AT3G08680, AT3G08840, AT3G09130, AT3G09505, AT3G09540, AT3G09730, AT3G09735, AT3G09830, AT3G10090, AT3G10260, AT3G10430,
AT3G10530, AT3G10610, AT3G10820, AT3G11280, AT3G11285, AT3G11310, AT3G11390, AT3G11395, AT3G11470, AT3G11490, AT3G11580, AT3G11590, AT3G11720, AT3G11745, AT3G11760, AT3G11770, AT3G11830, AT3G12390, AT3G12585, AT3G12965, AT3G12970, AT3G13000, AT3G13190, AT3G13227, AT3G13229,
AT3G13560, AT3G13630, AT3G13686, AT3G13800, AT3G13820, AT3G13882, AT3G13965, AT3G14060, AT3G14067, AT3G14200, AT3G14240, AT3G14260, AT3G14380, AT3G14431, AT3G14560, AT3G14780, AT3G14860, AT3G15110, AT3G15300, AT3G15350, AT3G15358, AT3G15480, AT3G15710, AT3G15720, AT3G15890,
AT3G15940, AT3G16270, AT3G16800, AT3G17030, AT3G17110, AT3G17130, AT3G17150, AT3G17152, AT3G17410, AT3G17460, AT3G17720, AT3G17850, AT3G17890, AT3G18280, AT3G18282, AT3G18362, AT3G18410, AT3G18530, AT3G18670, AT3G18800, AT3G18950, AT3G18952, AT3G19100, AT3G19120, AT3G19200,
AT3G19250, AT3G19740, AT3G19780, AT3G19900, AT3G20015, AT3G20180, AT3G20300, AT3G20390, AT3G20555, AT3G20640, AT3G20730, AT3G20890, AT3G21215, AT3G21320, AT3G21570, AT3G21670, AT3G21690, AT3G21770, AT3G22070, AT3G22104, AT3G22142, AT3G22220, AT3G22240, AT3G22410, AT3G22540,
AT3G22550, AT3G22810, AT3G22968, AT3G22970, AT3G22980, AT3G23300, AT3G23540, AT3G23620, AT3G23870, AT3G23880, AT3G23940, AT3G24070, AT3G24150, AT3G24200, AT3G24216, AT3G24420, AT3G24450, AT3G24460, AT3G24830, AT3G24860, AT3G25013, AT3G25210, AT3G25260, AT3G25290, AT3G25410,
AT3G25470, AT3G25630, AT3G25700, AT3G25960, AT3G26235, AT3G26470, AT3G26486, AT3G26511, AT3G26530, AT3G26539, AT3G26610, AT3G26742, AT3G26750, AT3G26820, AT3G26850, AT3G27150, AT3G27320, AT3G27340, AT3G27410, AT3G27420, AT3G27473, AT3G27480, AT3G27500, AT3G27809, AT3G27865,
AT3G27883, AT3G27884, AT3G28153, AT3G28220, AT3G28685, AT3G28770, AT3G28900, AT3G28960, AT3G29070, AT3G29080, AT3G29120, AT3G29152, AT3G29156, AT3G29170, AT3G29252, AT3G29300, AT3G29310, AT3G29430, AT3G29577, AT3G29595, AT3G29618, AT3G29725, AT3G29736, AT3G29772, AT3G29778,
AT3G29830, AT3G30120, AT3G30147, AT3G30183, AT3G30330, AT3G30370, AT3G30380, AT3G30520, AT3G30580, AT3G30715, AT3G30730, AT3G30737, AT3G30778, AT3G30790, AT3G30841, AT3G32112, AT3G32904, AT3G32917, AT3G33055, AT3G33058, AT3G33070, AT3G33530, AT3G42047, AT3G42090, AT3G42206,
AT3G42316, AT3G42542, AT3G42930, AT3G43442, AT3G43610, AT3G43726, AT3G43826, AT3G44180, AT3G44425, AT3G44516, AT3G44630, AT3G44717, AT3G44800, AT3G44810, AT3G44840, AT3G44940, AT3G44955, AT3G44970, AT3G45245, AT3G45250, AT3G45630, AT3G45660, AT3G45750, AT3G45800, AT3G45810,
AT3G45851, AT3G45900, AT3G45940, AT3G46370, AT3G46540, AT3G46600, AT3G46730, AT3G46770, AT3G46850, AT3G46890, AT3G46990, AT3G47010, AT3G47070, AT3G47100, AT3G47210, AT3G47510, AT3G47800, AT3G47875, AT3G48060, AT3G48230, AT3G48410, AT3G48510, AT3G48550, AT3G48650, AT3G48790,
AT3G48960, AT3G48980, AT3G49040, AT3G49060, AT3G49115, AT3G49150, AT3G49160, AT3G49220, AT3G49320, AT3G49340, AT3G49490, AT3G49551, AT3G49650, AT3G50120, AT3G50230, AT3G50380, AT3G50400, AT3G50610, AT3G50625, AT3G50665, AT3G50695, AT3G50800, AT3G50880, AT3G51140, AT3G51220,
AT3G51340, AT3G51400, AT3G51410, AT3G51540, AT3G51670, AT3G51720, AT3G52055, AT3G52070, AT3G52170, AT3G52260, AT3G52285, AT3G52490, AT3G52561, AT3G52900, AT3G52920, AT3G53065, AT3G53190, AT3G53235, AT3G53668, AT3G53830, AT3G53990, AT3G54000, AT3G54070, AT3G54290, AT3G54400,
AT3G54440, AT3G54780, AT3G54830, AT3G54925, AT3G55290, AT3G55677, AT3G56260, AT3G56320, AT3G56350, AT3G56390, AT3G56408, AT3G56480, AT3G56590, AT3G56760, AT3G56770, AT3G56880, AT3G57070, AT3G57120, AT3G57340, AT3G57540, AT3G57640, AT3G57680, AT3G57780, AT3G57810, AT3G57880,
AT3G57900, AT3G57950, AT3G57980, AT3G58080, AT3G58200, AT3G58260, AT3G58430, AT3G58600, AT3G58720, AT3G58795, AT3G58800, AT3G58975, AT3G59052, AT3G59110, AT3G59150, AT3G59170, AT3G59200, AT3G59300, AT3G59340, AT3G59580, AT3G59940, AT3G60318, AT3G60420, AT3G60440, AT3G60660,
AT3G60670, AT3G60690, AT3G61160, AT3G61170, AT3G61180, AT3G61389, AT3G61540, AT3G61670, AT3G61680, AT3G61800, AT3G61920, AT3G61962, AT3G62010, AT3G62110, AT3G62140, AT3G62280, AT3G62320, AT3G62330, AT3G62490, AT3G62630, AT3G62860, AT3G62960, AT3G63006, AT3G63020, AT3G63095,
AT3G63210, AT3G63445, AT3G63450, AT4G00165, AT4G00420, AT4G00752, AT4G00780, AT4G00893, AT4G00940, AT4G01150, AT4G01170, AT4G01180, AT4G01230, AT4G01280, AT4G01460, AT4G01580, AT4G01925, AT4G01960, AT4G02110, AT4G02160, AT4G02220, AT4G02250, AT4G02320, AT4G02325, AT4G02340,
AT4G02370, AT4G02410, AT4G02830, AT4G02930, AT4G03090, AT4G03100, AT4G03115, AT4G03140, AT4G03565, AT4G04200, AT4G04320, AT4G04630, AT4G04972, AT4G05071, AT4G05170, AT4G05340, AT4G05470, AT4G05490, AT4G05616, AT4G05630, AT4G06497, AT4G06646, AT4G06676, AT4G06700, AT4G06748,
AT4G07586, AT4G07706, AT4G07795, AT4G07990, AT4G08072, AT4G08091, AT4G08093, AT4G08110, AT4G08145, AT4G08151, AT4G08250, AT4G08275, AT4G08345, AT4G08351, AT4G08395, AT4G08895, AT4G09100, AT4G09130, AT4G09160, AT4G09520, AT4G09644, AT4G09750, AT4G09790, AT4G09950, AT4G10230,
AT4G10370, AT4G10390, AT4G10480, AT4G10490, AT4G10655, AT4G10690, AT4G10720, AT4G10910, AT4G10940, AT4G11040, AT4G11120, AT4G11300, AT4G11310, AT4G11350, AT4G11355, AT4G11405, AT4G11450, AT4G11670, AT4G11680, AT4G11745, AT4G11990, AT4G12010, AT4G12170, AT4G12432, AT4G12617,
AT4G12690, AT4G12740, AT4G12790, AT4G12825, AT4G12840, AT4G12870, AT4G13060, AT4G13160, AT4G13170, AT4G13220, AT4G13285, AT4G13330, AT4G13495, AT4G13760, AT4G13780, AT4G13800, AT4G13840, AT4G13970, AT4G14190, AT4G14260, AT4G14270, AT4G14272, AT4G14310, AT4G14360, AT4G14420,
AT4G14470, AT4G14530, AT4G14730, AT4G14740, AT4G14746, AT4G14780, AT4G14970, AT4G14980, AT4G15020, AT4G15030, AT4G15040, AT4G15160, AT4G15390, AT4G15545, AT4G15620, AT4G15630, AT4G16024, AT4G16045, AT4G16140, AT4G16150, AT4G16165, AT4G16235, AT4G16260, AT4G16330, AT4G16380
